Disease: Hereditary Congenital Hypopigmented and Hyperpigmented Macules
Species: Homo sapiens
Database: Rat Genome Database disease ontology annotations
Identifier: DOID:9007495
Synonyms: Congenital hypomelanotic and hypermelanotic macules; hypo- and hypermelanotic cutaneous macules-retarded growth-intellectual disability syndrome; Westerhof-Beemer-Cormane syndrome
Parent terms: is a pigmentation disease
Evidence codes: IAGP association of genotype and phenotype

Genes annotated directly (1):
- KITLG (KIT ligand): IAGP from ClinVar PMID:24033266
